PD179840
Homo sapiens, Probes & Drugs

Targets (5):
- CYP1B1 (cytochrome P450 family 1 subfamily B member 1): biochemical pActivity 8.66
- PRKDC (protein kinase, DNA-activated, catalytic subunit): cellular pActivity 5.24
- CEL (carboxyl ester lipase): biochemical pActivity 8.28
- CYP1A2 (cytochrome P450 family 1 subfamily A member 2): biochemical pActivity 7.21
- CYP1A1 (cytochrome P450 family 1 subfamily A member 1): biochemical pActivity 7.78
